Organism: Homo sapiens
Source: miEAA, miRTarBase mature

microRNAs (11):
hsa-miR-30a-3p, hsa-miR-30d-3p, hsa-miR-30e-3p, hsa-miR-3689a-5p, hsa-miR-3689b-5p, hsa-miR-3689e, hsa-miR-3689f, hsa-miR-4276, hsa-miR-4302, hsa-miR-548c-3p, hsa-miR-6733-3p

microRNA set: ZNF587B
